Organism: Rattus norvegicus
Source: Gene Ontology annotations
Aspect: biological process
Evidence codes: IEA electronic annotation; ISO sequence orthology; ISS sequence or structural similarity

Genes annotated directly (2):
- Prkcq (protein kinase C, theta): involved in, ISS; ISO
- Tnfsf4 (TNF superfamily member 4): involved in, IEA; ISO

GO term: positive regulation of T-helper 2 cell activation
Any process that activates or increases the frequency, rate or extent of T-helper 2 cell activation.
Identifier: GO:2000570
Synonyms: positive regulation of Th2 cell activation
Parent terms: is a positive regulation of CD4-positive, alpha-beta T cell activation; is a regulation of T-helper 2 cell activation
Regulates: positively regulates T-helper 2 cell activation
